Organism: Bos taurus
Source: Gene Ontology annotations
Aspect: cellular component
Evidence codes: IEA electronic annotation

Genes annotated directly: located in, IEA (4):
KLK5, KLK7, SPINK5, ABCA12

GO term: epidermal lamellar body
A specialized secretory organelle found in keratinocytes and involved in the formation of an impermeable, lipid-containing membrane that serves as a water barrier and is required for correct skin barrier function.
Identifier: GO:0097209
Parent terms: is a lamellar body
Child terms with annotated genes: epidermal lamellar body membrane (1)
